Gene set: 15870177-TableS1a
Species: Homo sapiens
Database: Harmonizome dataset GeneSigDB Published Gene Signatures
Study: PMID:15870177
Link: http://genesigdb.org/genesigdb/signaturedetail.jsp?signatureId=15870177-TableS1a
Set type: PubMedID
Association: gene-PubMedID associations by PubMedID of publication reporting gene signature
Measurement: association by data aggregation

Genes (63):
- ADGRE1 (adhesion G protein-coupled receptor E1)
- BCL2 (BCL2 apoptosis regulator)
- BCL2A1 (BCL2 related protein A1)
- BCL2L1 (BCL2 like 1)
- BIRC2 (baculoviral IAP repeat containing 2)
- BIRC3 (baculoviral IAP repeat containing 3)
- CCL2 (C-C motif chemokine ligand 2)
- CCL22 (C-C motif chemokine ligand 22)
- CCL3L1 (C-C motif chemokine ligand 3 like 1)
- CCL4 (C-C motif chemokine ligand 4)
- CCND2 (cyclin D2)
- CCR7 (C-C motif chemokine receptor 7)
- CD40 (CD40 molecule)
- CD44 (CD44 molecule (IN blood group))
- CD69 (CD69 molecule)
- CD82 (CD82 molecule)
- CD83 (CD83 molecule)
- CFLAR (CASP8 and FADD like apoptosis regulator)
- CXCL8 (C-X-C motif chemokine ligand 8)
- DUSP1 (dual specificity phosphatase 1)
- DUSP2 (dual specificity phosphatase 2)
- EGR1 (early growth response 1)
- FAS (Fas cell surface death receptor)
- FCER2 (Fc epsilon receptor II)
- HLA-F (major histocompatibility complex, class I, F)
- ICAM1 (intercellular adhesion molecule 1)
- IER2 (immediate early response 2)
- IER3 (immediate early response 3)
- IL15RA (interleukin 15 receptor subunit alpha)
- IL2RA (interleukin 2 receptor subunit alpha)
- IL32 (interleukin 32)
- IL4R (interleukin 4 receptor)
- IL6 (interleukin 6)
- IRF1 (interferon regulatory factor 1)
- IRF4 (interferon regulatory factor 4)
- JUNB (JunB proto-oncogene, AP-1 transcription factor subunit)
- KLF10 (KLF transcription factor 10)
- LITAF (lipopolysaccharide induced TNF factor)
- LSP1 (lymphocyte specific protein 1)
- MYB (MYB proto-oncogene, transcription factor)
- NCF2 (neutrophil cytosolic factor 2)
- NFKB2 (nuclear factor kappa B subunit 2)
- NFKBIA (NFKB inhibitor alpha)
- NOP14 (NOP14 nucleolar protein)
- PASK (PAS domain containing serine/threonine kinase)
- PRKCD (protein kinase C delta)
- REL (REL proto-oncogene, NF-kB subunit)
- RELB (RELB proto-oncogene, NF-kB subunit)
- RFTN1 (raftlin, lipid raft linker 1)
- RRAS2 (RAS related 2)
- SDC4 (syndecan 4)
- SLC2A5 (solute carrier family 2 member 5)
- SMAD7 (SMAD family member 7)
- SOD2 (superoxide dismutase 2)
- STAT5A (signal transducer and activator of transcription 5A)
- STX4 (syntaxin 4)
- TNF (tumor necrosis factor)
- TNFAIP3 (TNF alpha induced protein 3)
- TNIP2 (TNFAIP3 interacting protein 2)
- TPMT (thiopurine S-methyltransferase)
- TRAF1 (TNF receptor associated factor 1)
- VIM (vimentin)
- WTAP (WT1 associated protein)
